Organism: Drosophila melanogaster
Source: Gene Ontology annotations
Aspect: biological process
Evidence codes: IMP mutant phenotype

Genes annotated directly (1):
- CapaR (Capability receptor): involved in, IMP PMID:22253819

GO term: cellular response to desiccation
Any process that results in a change in state or activity of a cell (in terms of movement, secretion, enzyme production, gene expression, etc.) as a result of a desiccation stimulus, extreme dryness resulting from the prolonged deprivation of water.
Identifier: GO:0071465
Parent terms: is a response to desiccation; is a cellular response to water deprivation
